Organism: Mus musculus
Source: miEAA, miRWalk GO mature

microRNAs (26):
mmu-let-7e mmu-let-7e-5p mmu-miR-122-5p mmu-miR-124-3p mmu-miR-136-5p mmu-miR-146a-5p mmu-miR-149-5p mmu-miR-155-5p mmu-miR-17-5p mmu-miR-181a-5p mmu-miR-181b-5p mmu-miR-19b-3p mmu-miR-22-3p mmu-miR-223-3p mmu-miR-24-3p mmu-miR-26a-5p mmu-miR-27b-3p mmu-miR-301b-3p mmu-miR-30b-5p mmu-miR-30e-5p mmu-miR-33-5p mmu-miR-340-5p mmu-miR-34b-5p mmu-miR-425-5p mmu-miR-758-3p
mmu-miR-9-5p

microRNA set: GO0071222 cellular response to lipopolysaccharide
